GO term: negative regulation of calcium ion transport
Species: Gallus gallus
Database: Gene Ontology annotations
Description: Any process that stops, prevents, or reduces the frequency, rate or extent of the directed movement of calcium ions into, out of or within a cell, or between cells, by means of some agent such as a transporter or pore.
Identifier: GO:0051926
Synonyms: down regulation of calcium ion transport; down-regulation of calcium ion transport; downregulation of calcium ion transport; negative regulation of calcium transport
Parent terms: is a negative regulation of monoatomic ion transport; is a regulation of calcium ion transport
Regulates: negatively regulates calcium ion transport
Child terms with annotated genes: negative regulation of calcium ion import (1); negative regulation of calcium ion import into sarcoplasmic reticulum (1); negative regulation of calcium ion transmembrane transport (5)
Aspect: biological process
Evidence codes: IEA electronic annotation

Genes annotated directly: involved in, IEA (4):
- INPP5K (inositol polyphosphate-5-phosphatase K)
- PACSIN3 (protein kinase C and casein kinase substrate in neurons 3)
- PLN (phospholamban)
- STC1 (stanniocalcin 1)

Further genes annotated to more specific terms (6):
CALM1, CBARP, GSTO2, SESTD1, SLC30A1, YWHAE
